Organism: Caenorhabditis elegans
Source: WormBase phenotype annotations

Genes whose perturbation gives this phenotype (4):
- let-725: (allele) WB:WBVar00144875
- let-413 (PDZ domain-containing protein;Protein Scribble homolog let-413): (RNAi) WBPaper00004765
- ceh-13 (Homeobox protein ceh-13): (allele) WBPaper00003508
- ribo-1 (Dolichyl-diphosphooligosaccharide--protein glycosyltransferase subunit 1): (RNAi) WBPaper00042421

Phenotype: cell adhesion variant
Any variation in the attachment of a cell, either to another cell or to an underlying substrate such as the extracellular matrix compared to control.
Identifier: WBPhenotype:0001744
Parent terms: is a physiology phenotype; is a cell junction variant
